Organism: Xenopus laevis
Source: Alliance of Genome Resources disease annotations
Evidence codes: IEA electronic annotation

Associated genes (4):
- hpgd.L (15-hydroxyprostaglandin dehydrogenase L homeolog): implicated via orthology, IEA based on HPGD (Hsa)
- hpgd.S (15-hydroxyprostaglandin dehydrogenase S homeolog): implicated via orthology, IEA based on HPGD (Hsa)
- slco2a1.L (solute carrier organic anion transporter family member 2A1 L homeolog): implicated via orthology, IEA based on SLCO2A1 (Hsa)
- slco2a1.S (solute carrier organic anion transporter family member 2A1 S homeolog): implicated via orthology, IEA based on SLCO2A1 (Hsa)

Disease: primary hypertrophic osteoarthropathy
A condition chiefly characterized by thickening of the skin of the head and distal extremities, deep folds and furrows of the skin of the forehead, cheeks, and scalp, SEBORRHEA; HYPERHIDROSIS; periostosis of the long bones, digital clubbing, and spadelike enlargement of the hands and feet. It is more prevalent in the male, and is usually first evident during adolescence. Inheritance is primarily autosomal recessive, but an autosomal dominant form exists.
Identifier: DOID:14283
Synonyms: clubbing of digits; COA; cranioosteoarthropathies; Cranioosteoarthropathy; Digital Clubbing, Isolated Congenital; hereditary acropachies
Parent terms: is a bone disease; is a syndrome; is a arthropathy; is a genetic disease
